Organism: Mus musculus
Source: miEAA, NPInter mature

microRNAs (41):
- mmu-miR-1224-5p
- mmu-miR-106a-5p
- mmu-miR-361-5p
- mmu-miR-1907
- mmu-miR-15a-5p
- mmu-miR-6383
- mmu-miR-503-5p
- mmu-miR-802-5p
- mmu-miR-127-3p
- mmu-miR-7239-3p
- mmu-miR-378a-3p
- mmu-miR-106b-5p
- mmu-miR-20a-5p
- mmu-miR-324-5p
- mmu-miR-370-3p
- mmu-miR-1251-5p
- mmu-miR-29b-3p
- mmu-miR-16-5p
- mmu-miR-129-2-3p
- mmu-miR-760-3p
- mmu-miR-17-5p
- mmu-miR-134-5p
- mmu-miR-195a-5p
- mmu-miR-326-3p
- mmu-miR-136-5p
- mmu-miR-6419
- mmu-miR-682
- mmu-miR-217-5p
- mmu-miR-497a-5p
- mmu-miR-322-5p
- mmu-miR-199b-5p
- mmu-miR-6353
- mmu-miR-93-5p
- mmu-miR-335-5p
- mmu-miR-15b-5p
- mmu-miR-6342
- mmu-miR-20b-5p
- mmu-miR-107-3p
- mmu-miR-1197-3p
- mmu-miR-155-5p
- mmu-miR-103-3p

microRNA set: 0610007P14Rik
